triple row of wing sensilla
Drosophila melanogaster, FlyBase phenotype annotations (phenotypic class, or the anatomical structure affected)

Three rows of sensilla proximally located on the anterior wing margin. The boundary between the triple row and the double row is a short distance distal of the point where the second longitudinal vein merges with the wing margin.

Identifier: FBbt:00004327
Parent terms: is a array of sensillum rows; part of wing margin
Child terms with annotated genes: dorsal row of triple row of wing sensilla (15); medial row of triple row of wing sensilla (23); ventral row of triple row of wing sensilla (19)

Genes whose perturbation gives this phenotype (14):
- neur (neuralized): neur<11> (somatic clone) PMID:11180964
- shn (schnurri): shn<2> (cell autonomous, somatic clone) PMID:11071762; shn<1> (cell autonomous, somatic clone) PMID:11071762
- fry (furry): fry<02240> PMID:11526084
- dsh (dishevelled): dsh<3> (somatic clone) PMID:8288125; dsh<unspecified> PMID:10485852
- pk (prickle): pk<1> PMID:10485852; pk<pk-sple-13> PMID:10485852
- usp (ultraspiracle): usp<unspecified> (ectopic, precursor, somatic clone) PMID:11804781
- ct (cut): ct<K> PMID:15956666
- E(z) (Enhancer of zeste): E(z)<Trm> (ectopic) PMID:11729158
- Gug (Grunge): Gug<35> (somatic clone) PMID:16624911
- Ddc (Dopa decarboxylase): Ddc<unspecified> (somatic clone) PMID:15998724
- sax (saxophone): sax<4> (ectopic) PMID:9006069
- grh (grainy head): grh<FK2131> PMID:14706698
- sbb (scribbler): sbb<6> (somatic clone) PMID:11092812
- frtz (fritz): frtz<1> PMID:15654087

Further genes annotated to more specific terms (26):
- Pkn (Protein kinase N)
- Poxn (Pox neuro)
- sgg (shaggy)
- Usp47 (Ubiquitin specific protease 47)
- Arf6 (ADP ribosylation factor 6)
- N (Notch)
- salm (spalt major)
- hh (hedgehog)
- vri (vrille)
- tkv (thickveins)
- noi (noisette)
- ab (abrupt)
- dally (division abnormally delayed)
- nub (nubbin)
- l(2)gl (lethal (2) giant larvae)
- br (broad)
- Notum (notum)
- hry (hairy)
- sina (seven in absentia)
- ap (apterous)
- Delta (delta)
- Ras64B (Ras oncogene at 64B)
- Dll (Distal-less)
- sc (scute)
- Dipr (Distal into proximal)
- H (Hairless)
